Organism: Xenopus laevis
Source: Alliance of Genome Resources disease annotations
Evidence codes: IEA electronic annotation

Associated genes (8):
- chkb.S (choline kinase beta S homeolog): implicated via orthology, IEA based on CHKB (Hsa)
- hcrt.L (hypocretin (orexin) neuropeptide precursor L homeolog): marker via orthology, IEA based on HCRT (Hsa)
- hcrt.S (hypocretin (orexin) neuropeptide precursor S homeolog): marker via orthology, IEA based on HCRT (Hsa)
- atxn3.L (ataxin 3 L homeolog): implicated via orthology, IEA based on ATXN3 (Hsa)
- cd40lg.L (CD40 ligand (TNF superfamily, member 5, hyper-IgM syndrome) L homeolog): marker via orthology, IEA based on CD40LG (Hsa)
- atxn3.S (ataxin 3 S homeolog): implicated via orthology, IEA based on ATXN3 (Hsa)
- chkb.L (choline kinase beta L homeolog): implicated via orthology, IEA based on CHKB (Hsa)
- cd40lg.S (CD40 ligand (TNF superfamily, member 5, hyper-IgM syndrome) S homeolog): marker via orthology, IEA based on CD40LG (Hsa)

Further genes annotated to more specific terms (2):
- dnmt1.L (DNA methyltransferase 1 L homeolog)
- dnmt1.S (DNA methyltransferase 1 S homeolog)

Disease: narcolepsy
A sleep disorder that involves an excessive urge to sleep at inappropriate times, such as while at work.
Identifier: DOID:8986
Synonyms: Gelineau's Syndrome; Gelineau's syndromes; Gelineau Syndrome; Narcoleptic Syndrome; Narcoleptic Syndromes; paroxysmal sleep
Parent terms: is a recurrent hypersomnia
Child terms with annotated genes: autosomal dominant cerebellar ataxia, deafness and narcolepsy (2)
